Gene set: leukaemia gene forpathway generation
Species: Homo sapiens
Database: Enrichr library Enrichr Users Contributed Lists 2020
Set type: gene lists contributed by users
Resource: https://maayanlab.cloud/Enrichr

Genes (318):
KHDRBS3, RPS29, HNRNPCL2, UGT2B11, HUS1B, STRN, MLLT3, WSB1, CHL1, FOCAD, ADAMTSL1, FABP5P3, OR4L1, DEFB119, VAMP7, DHRSX, PPP1R3E, USP17L24, CD200, DEFB4A, RHCE, LGSN, GKAP1, SNRNP25, RBMY1E,
CMAHP, USP17L12, MSR1, TPTE, IL9R, MAP2K3, ONECUT2, SH3GL1, LRR1, TBL1Y, PAX5, SPMAP2, CA10, FRG1, PSIP1, MIER2, USP17L21, SUMF1, SPRY3, GAREM1, UGT2B7, USP17L19, SYT15B, NPY4R, MIRLET7C,
WDR44, DIO2, AMY2B, USP17L25, KCNJ12, PMP2, DEFB116, CDKN2A, CHAF1A, ZFPM2, KHDRBS2, OR4K15, ROCK1, MTAP, RBMY1A1, ST8SIA3, ESCO1, PLCXD2, EDA, ADAP1, UGT2B17, KIF2B, HNRNPCL4, UGT2B10, USP17L30,
ZC3H12B, NEK3, OR4A5, GGT2P, RRAGC, KANSL1, HNRNPC, EFNA5, PRSS1, IGSF11, LRRC66, USP17L13, SLC25A21, RPS6KA5, SLC24A2, RPL36A, AMY2A, CSF2RA, CDKN2B, DEFB125, USP17L18, TRIM40, KANK1, SUN1, ADAM6,
IL5RA, RRAGA, GLYATL3, IFNA17, DEFB118, OXR1, RPGRIP1, IFNA10, USP17L11, PIGG, PLIN4, ZIC1, GTF2H2C, DMRTA1, RBMY1F, TTC39B, GGTLC2, PAG1, IFNA2, ELAVL2, USP17L15, MEP1B, OR4M2B, IFNA21, USP17L22,
FGF13, PTPN20, DAZ4, TRIM15, SGCB, FBXL17, PAX9, DAZ1, IFNA6, USP17L29, IGLL5, LRRC14B, PCDH11Y, CENPQ, NRXN3, IFNA4, GPRIN2, FAM135B, NECTIN3, SALL1, CRLF2, SETMAR, ADAM3A, DENND4C, USP17L1,
OR4A8, GGT1, SMAD2, FCGR3B, DEFB103A, STX19, MIR676, QSOX2, HLA-DRB1, TMEM252, NPY4R2, RHD, LRP5, PRSS3, RPH3AL, UGT2B28, SMN2, OR4C6, OCLN, TUBA3D, GGTLC1, CNTN4, FABP5, RHBDF1, LMBRD1,
SPMIP9, AMY1A, ZC4H2, USP17L2, SMN1, KIF27, LHX3, GGTLC3, BOD1L2, ADAM5, BOD1, TTC7B, ARHGEF9, ZNF880, SNAPC3, NAALADL2, USP17L8, EPHA7, MYCBP, PLCXD1, CCDC127, RBMY1D, PGM5, SFRP2, IFNA16,
FCGR2C, HNRNPCL1, MPG, GTPBP6, GTF2H2, USP17L5, NRXN1, RALYL, RBMY1C, USP17L20, FCGR3A, CD96, DEFB4B, OR4K5, USP17L4, TBL1X, DAZ3, POLR3K, RPL36AL, HLA-DRB3, DCUN1D4, KCNJ18, USP17L17, NPRL3, IGLL1,
USP17L7, ADGRB3, GET4, GREB1L, TRIM10, USP17L28, DAZ2, PRSS3P2, PCDH11X, MIR99A, EXOC2, CENPC, RBMY1J, PLPP2, OR4K2, UGT2B4, RMDN2, ESYT2, ARL13B, IKZF1, CTIF, IFNA13, ZBTB7C, TPTE2, TMPRSS11E,
OR4M2, LNX1, ZDHHC11B, USP17L3, UBXN6, ZIC4, NLGN1, PRSS2, IFNA8, AWAT2, GTF2H2C_2, PROS1, SYT15, FCGR2A, ACER2, OR4S2, NEK5, SRY, KLHL13, HLA-DRB5, LAS1L, CRIM1, RBM12B, SERF1B, VIT,
SPIN4, HLA-DRB4, PRKX, USP17L26, DMBT1, AMY1C, DEFB103B, RBMY1B, RNF212B, OR4P4, ZDHHC11, CD99, RPS6, NR3C2, USP9Y, TUBA3C, DAZL, GGT3P, SERF1A, VDR, DOCK8, IFNA14, RPS4X, USP17L10, PRKY,
USP17L27, BTLA, IFNA5, COL19A1, OR4M1, AMY1B, UGT2B15, IRF4, HOMEZ, BIRC6, USP17L6P, IFNA1, HEATR5B, DEFB126, IFNA7, TMEM135, FCGR2B, STAP1
